PMC8863882-41419 2022 4627 MOESM8 ESM.xlsx-S-table9-up-Gene Expression
Homo sapiens, Enrichr library Rummagene signatures

Study: PMC8863882
Set type: gene sets mined from supplementary tables of open-access papers
Resource: https://rummagene.com/

Labelled up (25):
CYB5R1, MOB3C, ZNF600, DKK1, UBE2T, TMEM52, WRAP73, PER3, SLC71A2, CFAP74, S1PR3, TNFRSF9, PLCH2, TSPAN1, SLC35E2A, PHF13, PTPDC1, ZNF493, SGMS1, MAST2, ZNF169, TTC39A, RAB3B, SLC35E2B, IFIH1
